HOXD10 (homeobox D10)
Homo sapiens, ChEA3 tissue library, heart

Content: genes co-expressed with the factor in samples of this tissue

Co-expressed genes (300):
PKHD1, PAX2, SLC12A1, SLC5A8, CCDC198, CDH7, ELF5, PCDH15, KCNJ16, CLDN8, PTPRO, HOXB9, HOXD9, TFCP2L1, FAT2, DACH2, HOXD4, FUT9, RPL35AP31, KCNJ1, LRRIQ1, SLC34A1, TSBP1, SLC13A1, RXFP2,
CASR, KCNJ15, BMP3, FBXL21P, SIM1, SLC17A1, NKAIN3, CLDN16, ARMC3, RP11-577N1.2, RPL21P109, AXDND1, TMEM72, DCHS2, HAO2, RP13-644M16.5, CFAP43, ATP6V0A4, NOTCH2, VAV3, PIK3C2G, HOXD3, BTNL2, CDH16, DNAH7,
FMN1, LHFPL3, CHRNA7, OLFM3, CLEC18B, DPP6, SPAG17, SEMA3D, PAX8, ROBO2, HOXA5, POU3F3, RP11-261B23.2, CUBN, HNF4G, GPC5, AC005588.2, POU3F4, ATRNL1, ADAMTS16, ADGRG2, USP17L2, FAT1, TINAG, DACH1,
AC009336.19, KIAA1210, DNAH6, SULT1C3, UGT8, RPL17P19, HOXC4, FAT3, FREM1, OCA2, ZNF492, NEBL, CLEC18A, MECOM, AC004945.1, SCIN, MST1L, WT1, USP17L11, IFNK, HOXA2, TXNP6, GRM7, BHMT, REN,
ELAVL4, HOXD8, ZNF663P, SACK1A, LRRC19, NUP58P1, HNRNPH1, PTPRQ, RP5-862P8.2, FRMD1, TSGA10, BMPR1B, HOXD11, RP11-86K22.1, AP000866.1, SYTL2, TAS2R3, NDST3, DCC, CCDC14, PRSS37, NTRK2, GEMIN8P3, HOXC11, EYA1,
DDX17, FAM133CP, ZNF99, NRG3, TMEM169, UNC5C, PRDX3P3, OPCML, CA10, HEPHL1, NEXMIF, PROM2, PDZRN4, RTKN2, DNAH14, DNAH12, TMPRSS4, TCP11X2, HOOK1, NPHS1, RFX3, TMPO, TDRD5, A1CF, MTMR7,
LRRC4C, SLC3A1, PEG3, SPEF2, EMX2, HOXC9, SLC26A7, RP11-183E9.2, CBLN4, SETBP1, SHANK2, USP17L7, RP11-173G21.1, PCDH18, MNS1, TIA1, ZNF300, RP11-744O11.2, DEFB1, LRATD1, RPL21P32, DNAH5, NXF2B, AC026348.1, MAGI2,
MEST, TAS2R4, CENPF, TCP11X1, HOXB6, GPC3, FRAS1, WASF1P1, GFRA1, DYNC2H1, ZNF726, HOXA10, NBPF10, HOXC5, HOXB3, HGD, TRPM3, LRFN5, MBNL3, HMGA2, ANKDD1B, MATR3, HOXA9, MTRNR2L11, AKIRIN1P1,
UGT3A1, HMGB1, TTC29, ZNF594, ZNF736, SYNE2, IPCEF1, COBLL1, SOSTDC1, NRIP1, HNRNPA1P2, AC109631.1, KIF12, FAT4, HYDIN2, KLHDC7A, CHRM3, RP11-203P23.2, AC006355.3, AGXT2, CCSER1, HYDIN, N4BP2, ANKRD36, TOP2A,
PRLR, CRYBG1, USP17L22, LRP6, PTBP3, ADAMTS20, UTRN, PHACTR2P1, ADGRV1, NOTCH2NLA, RP11-351I21.7, SFPQ, ETNK1, IMPDH1P11, MBD5, RP11-144O23.8, CSMD3, ZNF84, CNKSR3, HINT2P1, ZNF37BP, TNC, MIB1, NNAT, PPP1R9A,
ZNF43, HNRNPR, SMAD2, USP17L24, USP17L25, USP17L26, FZD3, SLC38A4, C6orf118, ZNF648, MDGA2, SRRM1P3, KCNG3, TMCC3, MDH1B, HTR1F, AC091813.2, SPICE1, MTND1P32, RP11-780M14.1, CPSF6, DICER1, NUCKS1, SH3YL1, SLC16A10,
FCRL5, ITGB3BP, AC006042.8, GLYAT, RAB11FIP2, PRKDC, NOXRED1, RP11-195E2.1, C1QTNF3, RP4-633I8.3, NR2F1, SLC15A1, HNRNPA1P29, CNTN5, WDR17, SLCO4C1, MEIS1, AKAP12, GRIK1, ZBP1, FAM181B, ZNF354C, XPO1, TFEC, MAPK10
